Organism: Homo sapiens
Source: DISEASES (Jensen lab), knowledge channel; confidence from 1 to 5

Genes annotated directly (2):
- DCX (doublecortin): confidence 5, MedlinePlus
- PAFAH1B1 (platelet activating factor acetylhydrolase 1b regulatory subunit 1): confidence 5, MedlinePlus

Term: subcortical band heterotopia
A congenital nervous system abnormality characterized by migration of neurons to ectopic locations in the brain where the neurons form areas that appear as band-like clusters of white tissue underneath the gray tissue of the cerebral cortex.
Identifier: DOID:0111169
Synonyms: band heterotopia; band heterotopia of brain; BH; bilateral subcortical heterotopia; DC syndrome; double cortex
Parent terms: is a congenital nervous system abnormality
